# Neurodevelopmental Disorder with Microcephaly and Gray Sclerae

Organism: Rattus norvegicus
Source: Rat Genome Database disease ontology annotations
Evidence codes: ISO sequence orthology

MRT55 is caused by homozygous mutation in the PUS3 gene on chromosome 11q24.

Genes annotated directly (1):
- Pus3 (pseudouridine synthase 3): ISO from OMIM

Identifier: DOID:9000355
Synonyms: Mental Retardation, Autosomal Recessive 55; MRT55; NEDMIGS; PUS3-RELATED CONDITION; SEVERE GROWTH DEFICIENCY-STRABISMUS-EXTENSIVE DERMAL MELANOCYTOSIS-INTELLECTUAL DISABILITY SYNDROME
Parent terms: is a autosomal recessive intellectual developmental disorder
